Disease: Stargardt disease 1
Species: Rattus norvegicus
Database: Alliance of Genome Resources disease annotations
Description: A stargardt disease that is characterized by juvenile-onset macular dystrophy with rapid central visual impairment, progressive bilateral atrophy of the foveal retinal pigment epithelium, and the frequent appearance of yellowish flecks, defined as lipofuscin deposits, around the macula and/or in the central and near-peripheral areas of the retina and has material basis in homozygous or compound heterozygous mutation in the ABCA4 gene on chromosome 1p22.
Identifier: DOID:0061241
Synonyms: Macular dystrophy with flecks type 1; SEVERE EARLY-CHILDHOOD-ONSET RETINAL DYSTROPHY; Stargardt disease, recessive; STGD1
Parent terms: is a autosomal recessive disease; is a Stargardt disease; is a Retinal Dystrophy, Early Onset Severe
Evidence codes: IEA electronic annotation

Associated genes (1):
- Abca4 (ATP binding cassette subfamily A member 4): implicated via orthology, IEA based on ABCA4 (Hsa)
